Organism: Homo sapiens
Source: ChEA3 tissue library, urinary
Content: genes co-expressed with the factor in samples of this tissue

Co-expressed genes (300):
ASB11 CCL16 ZNF90P3 ART3 SPATA21 CA5A GEMIN6 BEND2 RP13-130D24.1 MORN3 ZNF766 TRIM73 DNAJC5B CFAP97D1 GPR12 AC074019.2 CDHR4 PSPN SLC5A5 P2RX5-TAX1BP3 RP11-266I3.1 ZNF445 AP006285.1 AP006285.2 ZNF70
OPA3 TMEM192 FLJ42102 EIF3EP2 CTRC ZNF382 KCNJ14 MDS2 MPIG6B IZUMO2 SYT5 AMD1P4 RP11-444E17.6 FCAR IL40 TSLIG3C ZNF716 GTF2IP11 TRAPPC2 MRPS17P1 GMEB1 CRX RP11-570L14.1 PMCHL1 GFI1B
ZNF419 C17orf75 CA6 TLCD2 DMC1 ZBTB8A AC105339.1 HMGB1P8 STMND1 PRR27 NOL9 RP11-1016B18.1 RP5-961K14.2 STKLD1 SPRED3 CTD-2192J16.17 PNLIPRP1 METTL2B RP5-859M6.1 ZNF556 CHST12 ZNF554 AL354828.1 AC111200.2 RPS6P20
AP1M1 WFDC8 ZBTB25 TRIM72 PRR23C MTND2P12 NKAP AL353898.1 ARHGAP42P5 RP11-286N22.8 HSCB IZUMO1 PANO1 COX6B2 RP11-820K3.3 HMGB1P39 ZNF829 PTGES3L DAND5 TERB1 GABPB2 DNAAF1 ZBTB8B DEPDC4 ZNF713
PLA2G2C VENTXP4 C1orf167 PDCD6IPP2 SCAND2P ZDHHC24 ATP1B4 TRPC5 ZNF674 RP11-296E7.1 RP11-2I17.1 GATD1 GPN2 CNBD2 MTND4P30 AC010287.1 RP11-333E13.4 NUP210L ST3GAL2 CCDC38 SLC35E3 TAF8 TBXA2R NT5DC3 ZSCAN22
KRT8P29 RP11-270M14.1 C5AR2 SLC19A4P AL360294.1 FRMPD3 RP11-1348G14.1 AKR1D1 RSPH10B2 SPRYD4 RPP14 TCEANC ANKLE2 AC009967.3 DAPK2 ZNF483 TBC1D27P MILR1 ORAI2 CCDC27 TRMT10B DUSP28 DZANK1 MTPAP RP11-34P1.1
FAM221A IDO2 RP11-44F14.1 RP11-449H3.1 ARL5C BRDT NSRP1 WDR31 ABHD1 ASB18 COG8 LBHD1 WDR97 LAT2 MPLKIP HINFP RP11-229P13.2 OR1AB1P IRGQ PSMD10P2 RP1-296G17.3 RP11-77H9.1 NRDE2 ZNF383 TCEANC2
OPRD1 NIM1K FAM227A ADGRD2 ZNF850 UBE2Q2P2 HAMP ARHGAP42P4 TSLIG1 RP4-701O16.5 LPO ZNF791 RP11-366I13.3 PRAM1 ZBTB3 TNFRSF9 SPATA31C1 PDILT FRRS1L CTD-2521M24.4 XXBAC-BCX105G6.12 PRXL2C TSPAN10 LY6G5B SPN
PRKN SLC25A33 NLRP12 PSMD9 RP11-9E13.4 ZNF620 PADI4 FBXL18 CEACAM8 LY6G5C TMPRSS7 BCAS4 CATSPERD SLC36A3 DFFB RSPH3 CD300LG AGO3 RP11-294O2.1 LETM2 ZNF891 MSS51 SWSAP1 LINC02210 PEX26
CABP4 SH2D3A FGF22 LRIG2 SETDB2 RASGRP3 TRUB2 ZNF793 ING5 MDM4 CIBAR1P2 UQCRHL RAD51D EPN1 LRRD1 RP11-586D19.1 C2CD3 ZNF557 IBA57 AC110926.4 RBM22P2 KAT7 SNRPD1 MED28 YIPF4
PLCXD1 CYB561A3 FTLP10 GCNA CLVS1 AACS SAG YWHAQP5 ZNF843 AC092933.4 EBPL SYNPO2L HEATR9 DHODH MS4A10 NPAP1P3 ITGB1BP2 ISLR2 CYP3A43 ZNF99 RP11-644F5.10 VHLL CFAP74 USHBP1 RPL30P11
MTND1P10 HOATZ FAM177A1 EXOSC6 RP11-483G21.3 ATP6V0A2 SVOP DMBT1L1 HEMK1 GRM6 TLCD3B SLC25A41 ZNF169 IARS2P1 DCAF4L1 KIF18B BNIP3P28 CSF2RA TYW5 CIMIP5 RPS6KA5 DRAXIN MYCBPAP NTAN1 ETF1P2

Transcription factor: ZIM3 (zinc finger imprinted 3)
